# jasplakinolide

Organism: Homo sapiens
Source: DSigDB
Evidence: PubChem bioassay activity

Targets (14):
- ATXN2 (ataxin 2): Potency 0.015 uM
- TDP1 (tyrosyl-DNA phosphodiesterase 1): Potency 0.0146 uM; Potency 0.0259 uM
- PAX8 (paired box 8): AC50_uM 0.26 uM
- NFE2L2 (NFE2 like bZIP transcription factor 2): Potency 0.5805 uM; Potency 1.4581 uM
- MITF (melanocyte inducing transcription factor)
- CFTR (CF transmembrane conductance regulator)
- HSP90AA1 (heat shock protein 90 alpha family class A member 1): AC50_uM 4.094 uM
- ADAM10 (ADAM metallopeptidase domain 10)
- IDH1 (isocitrate dehydrogenase (NADP(+)) 1): Potency 1.2995 uM
- PRNP (prion protein (Kanno blood group))
- SMAD3 (SMAD family member 3): Potency 0.2593 uM; Potency 15.8489 uM
- ADAM17 (ADAM metallopeptidase domain 17)
- GMNN (geminin DNA replication inhibitor): Potency 0.1158 uM
- ADRB2 (adrenoceptor beta 2)
